GO term: inhibitory synapse
Species: Mus musculus
Database: Gene Ontology annotations
Description: A synapse in which an action potential in the presynaptic cell reduces the probability of an action potential occurring in the postsynaptic cell.
Identifier: GO:0060077
Parent terms: is a synapse
Aspect: cellular component
Evidence codes: IBA biological aspect of ancestor; IC inferred by curator; IDA direct assay; IEA electronic annotation; IMP mutant phenotype; ISO sequence orthology; NAS non-traceable author statement

Genes annotated directly (21):
- Iqsec3 (IQ motif and Sec7 domain 3): located in, IDA PMID:21198641
- Rims1 (regulating synaptic membrane exocytosis 1): located in, IMP (part of hippocampal neuron) PMID:22753485; IEA
- Clcn3 (chloride channel, voltage-sensitive 3): located in, ISO PMID:21378974
- Gad1 (glutamate decarboxylase 1): located in, IDA PMID:24613359
- Lhfpl4 (lipoma HMGIC fusion partner-like protein 4): is active in, IBA | located in, IDA PMID:29742426; ISO; IEA
- Nrxn1 (neurexin I): located in, IC PMID:12796785; NAS PMID:17582332
- Glra1 (glycine receptor, alpha 1 subunit): located in, IDA (part of motor neuron; part of spinal cord) PMID:9812897
- Dtnb (dystrobrevin, beta): located in, IDA PMID:16540561
- Nlgn2 (neuroligin 2): located in, IC PMID:15620359; IC PMID:17582332; ISO; IEA
- Igsf9 (immunoglobulin superfamily, member 9): located in, IDA (part of hippocampal neuron) PMID:24647940
- Igsf9b (immunoglobulin superfamily, member 9B): located in, IDA PMID:23751499
- Igsf21 (immunoglobulin superfamily, member 21): located in, IDA PMID:28864826
- Cep112 (centrosomal protein 112): located in, ISO; IEA
- Slc32a1 (solute carrier family 32 (GABA vesicular transporter), member 1): located in, IDA (part of Purkinje cell) PMID:16814779; IDA PMID:17823315; IDA (part of CNS neuron (sensu Vertebrata); part of cerebral cortex) PMID:21356198; ISO; 2 more
- Gpr39 (G protein-coupled receptor 39): is active in, IDA PMID:38306424
- Gabra2 (gamma-aminobutyric acid type A receptor subunit alpha 2): located in, IDA PMID:24554721
- Gad2 (glutamic acid decarboxylase 2): located in, ISO PMID:21119615
- Rims2 (regulating synaptic membrane exocytosis 2): located in, IMP (part of hippocampal neuron) PMID:22753485; IEA
- Maf1 (MAF1 homolog, negative regulator of RNA polymerase III): located in, ISO; IEA
- Gphn (gephyrin): located in, IDA PMID:24613359; IDA (part of motor neuron) PMID:9812897; ISO; IEA; 1 more
- Dag1 (dystroglycan 1): located in, IDA (occurs in cerebellar cortex) PMID:40473926

Genes annotated directly: located in, ISO (9):
- Bsn (bassoon)
- Erbb4 (erb-b2 receptor tyrosine kinase 4)
- Gabrb3 (GABRB3, gamma-aminobutyric acid type A receptor subunit beta 3)
- Gabrg2 (gamma-aminobutyric acid type A receptor, subunit gamma 2)
- Git1 (GIT ArfGAP 1)
- Nlgn3 (neuroligin 3)
- Nptn (neuroplastin)
- Pclo (piccolo (presynaptic cytomatrix protein))
- Syt11 (synaptotagmin XI)

Complexes and other annotated entities (1):
- NLGN1(-SSA-SSB) - NRXN1-beta(-SS4) complex: located in, NAS PMID:17582332
